Gene list: trafficking
Species: Homo sapiens
Database: Harmonizome dataset GeneRIF Biological Term Annotations
Set type: biological term
Association: gene-biological term associations from literature-supported statements describing functions of genes
Measurement: association by literature curation

Genes (1110):
TAC4, FCGRT, USP12, SPART, RAB5A, IL10RA, FMR1, S1PR1, CX3CR1, GBF1, TALDO1, ARL8B, ZFYVE27, DAB1, MTM1, GRIK2, HTR3A, F2R, AR, SNX27, SERAC1, SCP2, NPHS2, CAV1, CD34,
PLP1, PXK, ACTN1, HBB, RHOQ, MAPK9, DBH, SLCO2B1, TRIP10, IL2, ATOX1, F2, VAMP2, IL17B, NRG1, AVPR1A, OSBPL2, KCNK3, SWAP70, ICAM1, F8, DYNLL1, USP9X, CCRL2, FLOT2,
ITGA2, KIF4A, SP1, PLIN2, CXCL2, VAMP7, ARRB1, CREB3L2, KISS1, BIRC5, ASPSCR1, TRAPPC11, DENND1C, LRRK1, TRPM8, SPN, MET, KCNH1, SLC26A4, MAPK1, PTHLH, ZW10, RRAS, STX4, OPRD1,
CTSK, LCP2, CLIP1, GABBR1, BMPR2, MSH5, SLC5A1, HSPD1, SEC23A, CYBB, APBA1, ABCG5, GRIK5, PROCR, CXADR, ARRB2, SCNN1G, IGF2R, WASHC5, RUBCN, GGA1, KCNMA1, CLCN5, MPZ, FLNB,
TRAK2, S100A10, STEAP3, HSD11B1, PLSCR1, LRRK2, VPS33B, NEO1, MYRIP, CXCR2, GHR, LDLR, LCT, RAB9A, GPSM1, MYH9, HFE, FLNA, PI4K2A, TPT1, WWC1, OSTM1, SRI, TRIM72, CDH1,
RTN3, IL6, PALS1, CSNK2A1, EPOR, SLC3A2, TPD52, SELPLG, ALPK1, TERT, CSNK1A1, FGFR1, AVPR2, HDAC6, HRH2, CC2D1B, PRAF2, PTPRC, LRP1, CDC42, SLC28A3, P2RX4, YBX1, DAG1, TLR9,
MYO5B, ATP1A1, EVI5, DNAAF11, HRAS, RPGR, LITAF, KLF2, ADAM12, ELOVL4, EHF, FKBP15, CD2AP, ITGB1, MAPK3, RBP3, NEDD4, IFNG, ITGB8, PRKCE, SELP, FKBP2, SLC19A2, GAPDH, SGK1,
BSND, REN, BCAP31, VCP, DLL1, BCL2, LGALS1, CBL, PLD2, TTPA, EPS8, PRKN, GP1BA, TLR8, KCNIP4, SGPL1, CR2, SCN5A, EHD4, TFRC, UBE4B, F5, SLC6A4, AKT1, CDH5,
CASP8, SCAMP3, MAPRE1, ITGAL, AQP2, WRN, LRP6, ATP7A, MTMR4, TBXA2R, ATG9B, P2RX7, SYTL2, GJB2, MOGS, ZAP70, APPL1, SORT1, MATN3, CXCL5, LZTFL1, ACTA1, SLC6A3, EGFR, RABEP1,
VEGFC, VAMP3, CPE, SMO, CTNND1, GPR37, GABRG2, CHRM3, GPR15, CD3G, PRKCB, SSB, AKTIP, MMP8, SNX10, C1QBP, CHMP3, SLC17A5, SLC48A1, RGS6, CGB3, F7, CCL2, CAPN7, MYCBP,
WNK4, KPNB1, FLT1, RABGEF1, MCOLN3, UCHL1, TGFBR1, TRPC6, XPO1, CCL18, GJB3, CSF1R, RAB27B, DIAPH1, ATG14, S100A8, HJV, STX1A, MAP1LC3A, F2RL3, BACE2, ICOS, HTT, IL1B, CXCL12,
TRPV6, CDK2, SORCS1, FYN, SLC2A2, PTPN23, ACVRL1, SIAH1, XCL1, NDRG1, ARHGEF2, APBA3, ECE1, MCFD2, PLEKHF2, RAB40B, CCL19, GNA13, CCL21, NCAM1, RAB13, FPR3, DLL3, CAV3, STING1,
CCS, SNX14, RAB11A, TRAPPC9, GOLIM4, UBR1, AP2M1, KCNC1, MC2R, CD63, EFNA4, CD81, EGLN1, DLG1, CTSB, TYROBP, LIF, SNX1, PINX1, SLC9A5, YWHAB, SLC44A1, HCN4, PITPNM1, PDE10A,
SNAPIN, MRAP, SLC2A9, CXCR4, FNBP1L, NFAT5, PRTN3, ARF1, RHEB, CACNA1G, KCNJ2, DBN1, BIN1, AP1G1, LAG3, ADGRE5, MMP9, RAMP3, AP3D1, TLR4, PSEN1, RAC1, PINK1, LEP, NHERF2,
BTRC, SLC6A5, OPTN, GJB1, GRIK1, CORO7, WRAP53, NT5E, HOOK3, DENND5A, CUTA, P2RY1, SNX16, CXCR3, PROM1, RINT1, GRK6, LTB4R, NBR1, MCAM, ABCB1, KCNN3, ADAM17, NHERF1, ADORA1,
FAS, ACO1, TLR7, FBN1, TTYH2, RAB7A, HCN1, ITGAM, KLHL20, TNF, FERMT1, RET, FOLH1, BACE1, SH3KBP1, LRPPRC, ARAP1, PEX5L, SLC31A1, CLCN1, RALB, COPA, PQBP1, RAB21, GABRB3,
SNX18, LIMK1, ADORA2A, STX12, RNF207, GAPVD1, ALG2, GRIA2, HIP1R, ACKR1, USP7, EHD2, RILP, AGTR2, CLTC, S1PR4, DENND6A, PCSK7, SNAP29, CHRND, TRPV5, GJC3, GRM6, CCL20, KCNE2,
RAB39A, TSPAN7, KCNN4, TBC1D10A, ADCY1, UNC93B1, OSBPL1A, SCN9A, MMP17, CANX, FUT7, HOOK1, CNTNAP2, SELL, KCNMB4, CREB3L3, DNM2, HIP1, GOLGA2, PTAFR, LAPTM4B, KIF3A, PLAUR, CX3CL1, NPM1,
HCLS1, RAMP1, MIR148A, GPM6B, GRK2, RHOC, ITGA2B, CDKN2A, TFAP2A, CXCL13, GIT1, TRHR, TIAM1, SYNGAP1, PTPN1, TRPC5, MIP, SRY, EPHA2, TMBIM1, RAB18, CASR, THBS1, PASK, SLC26A7,
KLRD1, FMNL1, SLC39A14, KCNIP3, ADRA2C, ANK1, CTSS, DRD2, SLC9A9, CD164, RGS4, KIT, NUP107, CS, SLC9A6, FKBP8, TNFAIP3, HSPA9, LGALS3, SSH1, RAB12, PANX1, PPP1R15A, RAB34, RAB4A,
PPA2, RAB27A, TAS1R2, STX8, CCN1, ITSN1, IL10, TAMALIN, UNC13B, APLP2, SPAST, LAMP1, HIF1A, NOTCH1, FGFR3, ARL6, AREG, RER1, GPER1, RANGRF, ANK3, ALPL, BSG, RBL1, TSG101,
TMED2, FXYD1, PTGIR, FSTL3, GNRHR, SLC51A, AP1S2, ERBB3, RAB1A, VPS26A, SGMS1, GPR17, CHRNB1, NPC1, MYO6, GRIN2B, CDX2, ACTR3, SCRIB, UNC119, CSF2, BRD8, GRB2, CACNA1H, SNX6,
ALCAM, SLC2A4, SNX5, NF2, APEX1, CUL3, PRKD3, SLC7A11, PTEN, EPS15, ITGB4, ANXA1, SYP, RHOB, HDAC7, HSP90AA1, PLEKHM1, RARRES2, TGFB1, BDKRB1, PLK1, SRC, CACNG2, IGF1R, CALR,
ATP11B, FADD, RAB41, APLP1, AQP3, PUM2, SCNN1A, PTGDR2, ITGB3, CACNA1A, CLCN2, PIK3CA, RAP1A, VPS45, AIP, AQP5, PLEKHA8, EGF, LRP8, ERP29, DEFA5, CD44, FST, SLC4A1, KCNA5,
TREM1, LYST, MBL2, LMAN1, SLC9A1, SEC31A, PPM1F, EXOC6B, HLA-A, PXN, ITGB2, RAB39B, CST3, TP53, ULBP3, PECAM1, PROC, MT2A, PIKFYVE, PRDX3, DDI2, CCR6, ITGAV, UFM1, CEL,
CLDN1, CD151, SLC4A4, SLC5A5, MPDZ, CDC42BPA, ARFGAP3, EBAG9, RASA1, FPR1, POMC, PLA2G4E, ABL1, MAP6, STX16, NDFIP2, RHOG, ERRFI1, C1GALT1, ARHGAP17, YWHAZ, RAB14, CBY1, CCDC88A, GMFG,
CDCP1, GJB6, DCUN1D1, DCN, UFC1, OPRM1, MIR141, ELANE, PIK3CD, ADAM10, CELSR1, SLC6A12, P2RY12, ATP6V0C, CERT1, TNFSF13, ATL1, SSTR2, STAT2, TRPV1, GORASP1, NTRK2, VPS4B, UNC13D, IL2RA,
SORL1, FLT4, CCL5, NEDD4L, IL33, PPIB, RAB8A, SLC19A3, ST3GAL1, AKAP9, CTTN, SEC23B, ABCC4, GPRASP1, TRAK1, CLCNKB, VEGFA, CASP1, TSN, LARP1, ACKR3, RAB11B, INS, CYB5R3, PGR,
GIPR, BMPR1A, CCL7, ATP1B1, SELE, MIF, PAFAH1B1, PSIP1, WASHC1, GOLGA4, KDR, JUN, ERBB2, FASN, MSH4, PICK1, GLP1R, TRPV4, F2RL1, TOR1A, MICALL1, NR3C1, LAMP2, DCTN4, CD36,
AP1M1, CLSTN1, SNX2, CMYA5, ABCB6, LCN2, PPARG, SCARB1, STAMBP, APP, NAPA, KIF1C, LRP5, SGCE, UBXN6, ITPR1, TLR2, KCNH2, EHD1, ADRB2, CSF1, PITPNB, ABCG8, BCAP29, MTOR,
REEP3, PIK3C3, SPTBN2, ZNF451, DPP4, PML, RAB25, DDR2, SLC2A1, PROKR2, RAB4B, ACTR2, CASK, ARHGEF7, PMEL, RHO, PIK3R1, KCNQ1, RCAN1, PPP3CA, APLNR, DTNBP1, RAB31, TPP1, ABCA1,
SEL1L, INSIG1, CCR7, KCNE1, SLC4A1AP, ARFGAP2, PRKCA, VPS35, MIR17, MAP1S, LDLRAD3, ABCB11, CXCL10, SOD1, ATP7B, CLCNKA, OSMR, SIGMAR1, TF, ABCC8, ATP6V1A, USP8, DRD1, GBA1, STUB1,
TNFRSF1A, PLEC, GPNMB, CNPY3, SAR1A, GORASP2, MAP4K2, SETD5, GYPA, ILF3, KIF3B, RAB11FIP2, ULK1, NIPA1, TGFBR2, BCL10, PCNT, CLRN1, VCAN, MAP4K1, TMED10, ACHE, NDEL1, UBQLN1, TMEM106B,
PLAU, MMP2, CD82, MARK2, CTNNB1, CTLA4, CFTR, NFKB1, KIF5C, PRKACA, MYO5C, HSPA1B, ABCG2, CSF3, ADIPOQ, CACNA2D1, CCR5, BCAR1, HCK, TBC1D16, VIM, DPYSL2, PEPD, GABBR2, SDC3,
CD99, RAB22A, CAV2, CCL17, GOPC, ING2, ITGA4, NPC2, PTH1R, TRIM8, CAPN1, CALCRL, KIF5B, ITGA5, VDAC1, GULP1, CD4, IL7R, YES1, VWF, MYO10, LYN, ENTR1, TNPO2, FOXO1,
PACS1, ACTB, RAB11FIP1, MUC1, DNAJC5, SLMAP, DRD3, ST13, TNFSF10, PDE6D, PRKCD, ARF6, PLAC1, TBC1D3, ADRA2A, L1CAM, CYTIP, WASL, CLTCL1, NPR2, LPA, PRKD2, GRM5, KCNJ5, NECAP1,
MCOLN1, PCSK9, GALNT17, CLN3, TRAF6, RIGI, SLC45A2, MARCHF1, WNT3A, PRAME, VHL, CLDN16, USP11, WLS, KPNA2, RHOBTB2, SLC9A7, TOLLIP, ASIC1, THY1, ELAVL1, IPO7, NLRP7, ARR3, SPRED2,
TOM1, ADRB1, SLC22A6, CLN8, FGD2, DYSF, TBCE, ANXA2, SLC10A1, FXYD7, TLR1, MGRN1, ABCG1, APBA2, HTR1D, DCTN1, TARDBP, GIPC1, RPS6KC1, TNFRSF10A, CHRM2, MAP1A, TRIM22, TAS1R3, ARFGAP1,
WDR35, NUCLEOLIN, S100A9, SCN1A, PPM1L, PRKCSH, NRBP1, CCL16, PIP5K1C, SNX17, MMP14, P2RY4, ACE, SCAMP5, GOLM1, KCNJ3, SPNS2, DOCK1, WASHC4, NCS1, TMEM102, PDCD6IP, RNF115, FLNC, SPARC,
ARFGEF1, SLC9A8, RAB5B, KLC1, AP2A1, ITSN2, DRD5, CLN5, RAB6A, PIK3C2A, MON1A, MAPK14, GJA1, MLC1, OPRK1, SLC30A5, KCNA2, ABCA3, PRNP, CPD, DPP10, ENG, CXCR5, PLA2G7, NTRK1,
CTSE, KEL, CPAP, LAMP3, SPRY2, TAX1BP1, STX6, CLCN7, SLC51B, APOE, CALM1, VAPA, ANK2, RAB43, STAM2, HSPA5, HLA-B, GIT2, GPR55, CD1B, ROCK1, CLTA, CNPY4, NR3C2, SNCA,
SUPT20H, CISD1, BDKRB2, BMX, KCNA3, PPP1CA, APOA1, STAM, OCRL, EEA1, BDNF, AKAP5, KCNIP2, ICA1, MRC1, SGMS2, ARFGEF2, CEP290, CREB1, DMKN, MAPRE3, SNAP23, TERC, FZD4, KISS1R,
CTNNA1, CLU, RAB35, CD1A, BECN1, RHOA, RHOT1, ANKFY1, CD83, HPSE, PTPN2, PRKD1, IRF3, KCNQ3, MESD, MAPT, MSR1, DLG4, ZIC3, NSF, LPAR1, EFNA3, HSPA8, HGS, VAMP4,
STARD3, FOXP3, PLD1, LRP2, TMPRSS6, BST2, CXCL8, PLXND1, RALA, MIR126, ATG9A, CC2D1A, UMOD, VPS4A, NETO1, MC1R, GRIA1, DNAJC13, AGPAT3, STX5, ACAP1, SNX4, AGAP3, SFTPA2, KCNQ2,
TMSB4X, TIMP3, RNF24, AOC3, NPR1, CCR2, RHOT2, CD38, EHD3, RIN1
